single-strand break-containing DNA binding
Rattus norvegicus, Gene Ontology annotations

Binding to damaged DNA containing single-strand breaks (SSBs).

Identifier: GO:1990165
Synonyms: single-strand break-containing damaged DNA binding; SSB-containing DNA binding
Parent terms: is a damaged DNA binding
Aspect: molecular function
Evidence codes: IBA biological aspect of ancestor; IEA electronic annotation; ISO sequence orthology; ISS sequence or structural similarity

Genes annotated directly (3):
- Xrcc1 (X-ray repair cross complementing 1): enables, ISO
- Parp1 (poly (ADP-ribose) polymerase 1): enables, ISS; IEA; ISO
- Aptx (aprataxin): enables, IBA
